Disease: Gordon Holmes syndrome
Species: Xenopus laevis
Database: Alliance of Genome Resources disease annotations
Description: An inherited metabolic disorder characterized by progressive cognitive decline, dementia, hypogonadotropic hypogonadism, and variable movement disorders resulting from disordered ubiquitination that has material basis in homozygous or compound heterozygous mutation in the RNF216 gene on chromosome 7p22.1.
Identifier: DOID:0111587
Synonyms: CAHH; cerebellar ataxia and hypogonadotropic hypogonadism; cerebellar ataxia-hypogonadism syndrome; deficiency of luteinizing hormone-releasing hormone with ataxia; GDHS; LHRH deficiency and ataxia
Parent terms: is a autosomal recessive disease; is a cerebellar ataxia; is a hypogonadotropic hypogonadism; is a inherited metabolic disorder
Evidence codes: IEA electronic annotation

Associated genes (3):
- pnpla6.L (patatin like phospholipase domain containing 6 L homeolog): implicated via orthology, IEA based on PNPLA6 (Hsa)
- pnpla6.S (patatin like phospholipase domain containing 6 S homeolog): implicated via orthology, IEA based on PNPLA6 (Hsa)
- rnf216.L (ring finger protein 216 L homeolog): implicated via orthology, IEA based on RNF216 (Hsa)
